Organism: Danio rerio
Source: Gene Ontology annotations
Aspect: biological process
Further genes annotated only to more specific terms: 817
Evidence codes: IEA electronic annotation

Genes annotated directly: involved in, IEA (9):
mtpap, rexo2, srrt, tent2, tsn, tut1, tut4, tut7, xrn1

GO term: RNA metabolic process
The cellular chemical reactions and pathways involving RNA, ribonucleic acid, one of the two main type of nucleic acid, consisting of a long, unbranched macromolecule formed from ribonucleotides joined in 3',5'-phosphodiester linkage.
Identifier: GO:0016070
Synonyms: RNA metabolism
Parent terms: is a nucleic acid metabolic process
Child terms with annotated genes: mitochondrial RNA metabolic process (21); tRNA metabolic process (118); RNA catabolic process (92); RNA modification (93); miRNA metabolic process (1); mRNA metabolic process (265); rRNA metabolic process (99); snRNA metabolic process (33); sno(s)RNA metabolic process (7); RNA biosynthetic process (725); RNA repair (1); antisense RNA metabolic process (1); RNA decapping (8)
